microRNA set: SAR1B
Species: Homo sapiens
Database: miEAA, NPInter mature

microRNAs (18):
- hsa-miR-106a-3p
- hsa-miR-106b-3p
- hsa-miR-130a-3p
- hsa-miR-130b-3p
- hsa-miR-17-3p
- hsa-miR-182-3p
- hsa-miR-19a-3p
- hsa-miR-19b-1-5p
- hsa-miR-20a-3p
- hsa-miR-20b-3p
- hsa-miR-301a-3p
- hsa-miR-301b-3p
- hsa-miR-3666
- hsa-miR-4295
- hsa-miR-454-3p
- hsa-miR-519d-3p
- hsa-miR-526b-3p
- hsa-miR-93-3p
